Organism: Homo sapiens
Source: Enrichr library Rummagene signatures
Set type: gene sets mined from supplementary tables of open-access papers
Resource: https://rummagene.com/

Labelled up (67):
AAAS, ADA, ADRM1, AGO4, AK1, APRT, CANT1, CETN2, COX17, DAD1, DCTN4, DDB2, DGCR8, ELOA, GPX4, GTF2F1, GTF2H1, GUK1, LIG1, MPG, NCBP2, NCBP2L, NELFCD, NELFE, NFX1,
NME3, NME4, NPR2, NUDT21, PCNA, POLA1, POLA2, POLD3, POLD4, POLE4, POLH, POLR2A, POLR2F, POLR2G, POLR2H, POLR2I, POLR3C, POM121, POM121B, POM121C, PRIM1, RAD51, RFC2, RFC3, RFC5,
RPA2, RRM2B, SAC3D1, SDCBP, SEC61A1, SF3A3, SMAD5, SSRP1, SURF1, TAF10, TAF1C, TK2, TP53, TSG101, VPS37B, VPS37D, XPC

Gene list: PMC5364060-NIHMS808256-supplement-supp table1.xlsx-ES Pathway Up - Genes-DNA Repair
Study: PMC5364060
